susceptibility to mononeuropathy of the median nerve, mild
Homo sapiens, GenCC gene-disease validity submissions

Identifier: MONDO:0013237

Genes (1):
- SH3TC2 (SH3 domain and tetratricopeptide repeats 2): limited (autosomal dominant, Ambry Genetics); limited (autosomal dominant, PanelApp Australia) PMID:19744956 PMID:20028792; strong (autosomal recessive, PanelApp Australia) PMID:19744956 PMID:20028792
